Factor: INTS3 (integrator complex subunit 3) (part 1 of 3)
Species: Homo sapiens
Database: GTRD 20.06
Method: at least one ChIP-seq meta-cluster of the factor in the promoter, -1000 to +100 bp from the transcription start site

Bound genes (6800):
AAAS, AAMDC, AARS1, AARS2, AARSD1, AASDH, AATF, ABCA11P, ABCA7, ABCB6, ABCB7, ABCB9, ABCC10, ABCD1, ABCE1, ABCF1, ABCF3, ABHD11, ABHD12, ABHD14A, ABHD14A-ACY1, ABHD14B, ABHD16A, ABHD17B, ABHD2,
ABHD3, ABHD4, ABHD5, ABHD6, ABI1, ABLIM2, ABR, ABRAXAS1, ABRAXAS2, ABT1, AC001226.1, AC002310.2, AC002310.4, AC003102.1, AC003991.1, AC004233.1, AC004803.1, AC004839.2, AC004895.1, AC005256.1, AC005288.1, AC005324.5, AC005540.1, AC005837.4, AC006027.1,
AC006449.2, AC006504.7, AC007029.1, AC007114.2, AC007663.3, AC007881.3, AC007950.2, AC008115.1, AC008406.3, AC008443.3, AC008608.2, AC008686.1, AC008750.5, AC008840.1, AC008897.2, AC009126.1, AC009133.2, AC009133.4, AC009309.1, AC009403.2, AC009570.1, AC010198.1, AC010205.1, AC010271.2, AC010327.5,
AC010487.3, AC010735.2, AC010907.2, AC010997.5, AC011445.2, AC011481.1, AC011815.1, AC012313.9, AC012615.4, AC013480.1, AC013565.3, AC013726.1, AC015802.4, AC015802.5, AC015849.2, AC015912.3, AC016027.1, AC016257.1, AC016737.2, AC016831.1, AC017083.1, AC019131.1, AC020659.2, AC020765.2, AC020910.5,
AC022201.2, AC022509.3, AC022916.1, AC023509.3, AC024267.6, AC025162.2, AC025262.1, AC025287.2, AC025442.1, AC025766.1, AC026124.2, AC026191.1, AC026202.2, AC026785.3, AC027644.3, AC034102.3, AC048341.2, AC053503.5, AC064836.3, AC067751.1, AC067930.1, AC068025.1, AC068205.2, AC068389.2, AC069185.1,
AC069213.1, AC073263.2, AC073389.1, AC073508.3, AC073957.1, AC074044.1, AC074212.1, AC079313.2, AC079447.1, AC080162.1, AC083843.2, AC083880.1, AC087276.2, AC087289.2, AC090220.1, AC090527.3, AC090826.2, AC090912.1, AC090970.2, AC091212.1, AC091564.2, AC092295.1, AC092944.1, AC093152.1, AC093249.2,
AC093585.1, AC093677.2, AC096649.1, AC098850.2, AC098934.4, AC099344.2, AC099508.1, AC103591.3, AC104187.1, AC104389.5, AC104506.1, AC104564.3, AC105137.2, AC105219.2, AC105935.1, AC106028.2, AC106028.5, AC108002.1, AC110285.5, AC110769.2, AC114488.3, AC114489.1, AC114730.1, AC114803.1, AC114956.1,
AC114956.3, AC117383.1, AC117394.2, AC118553.1, AC121757.1, AC124276.1, AC127002.2, AC131235.3, AC131971.1, AC132872.1, AC132872.2, AC134772.1, AC136475.4, AC137590.2, AC137630.3, AC138466.1, AC139530.1, AC145285.3, AC145285.6, AC239799.1, AC243585.2, AC245014.1, AC245052.1, AC246785.3, ACAA1,
ACAA2, ACACA, ACACB, ACAD10, ACAD8, ACAD9, ACADM, ACADSB, ACADVL, ACAP1, ACAT1, ACBD3, ACBD4, ACBD5, ACER2, ACER3, ACIN1, ACLY, ACO2, ACOT13, ACOT8, ACP1, ACP2, ACSL4, ACTA2,
ACTL6A, ACTMAP, ACTN1, ACTN1-DT, ACTR10, ACTR2, ACTR3, ACTR5, ACTR6, ACTR8, ACVR2B-AS1, ACY1, ACYP1, ACYP2, AD000671.3, ADA, ADAM10, ADAM11, ADAM15, ADAM17, ADAMTS1, ADAMTSL4, ADAR, ADARB1, ADARB2,
ADCK2, ADCY3, ADCY7, ADD3, ADD3-AS1, ADGRD1, ADGRF3, ADGRL1-AS1, ADH5, ADI1, ADIPOR2, ADISSP, ADK, ADM, ADNP, ADO, ADPRM, ADSL, AEBP2, AF129075.2, AF129408.1, AF213884.3, AFF1, AFF4, AFG1L,
AFG2A, AFG3L1P, AFG3L2, AFMID, AGA, AGAP2-AS1, AGAP3, AGBL3, AGBL5, AGBL5-AS1, AGGF1, AGMAT, AGO3, AGPAT1, AGPS, AHNAK, AHSA1, AHSA2P, AIDA, AIF1L, AIFM2, AIMP2, AJ009632.2, AJUBA, AK1,
AK2, AK4, AK6, AKAP1, AKAP10, AKAP13, AKAP3, AKAP9, AKIRIN1, AKIRIN2, AKR1D1, AKT1S1, AKT2, AKTIP, AL020997.2, AL021878.2, AL022157.1, AL023803.3, AL031432.3, AL031665.2, AL031710.2, AL033528.2, AL034548.1, AL035420.3, AL049597.2,
AL049780.2, AL080276.2, AL109811.4, AL109945.1, AL118558.3, AL121992.2, AL122023.1, AL132857.1, AL136301.1, AL136309.4, AL136982.7, AL137802.2, AL137856.1, AL138762.1, AL138831.1, AL138895.1, AL138963.4, AL138966.2, AL139288.1, AL139384.2, AL157888.1, AL158152.2, AL158835.2, AL161421.1, AL161785.2,
AL161785.3, AL162171.1, AL162231.2, AL162258.2, AL162386.2, AL162713.1, AL353708.1, AL353771.1, AL354726.1, AL354892.1, AL355297.2, AL357140.2, AL357314.1, AL358790.1, AL359258.2, AL359397.1, AL359710.1, AL359711.2, AL360012.1, AL365295.1, AL365436.2, AL392046.1, AL392172.1, AL442067.1, AL449266.1,
AL449423.1, AL451042.1, AL512380.2, AL512604.3, AL513211.1, AL590705.1, AL590714.1, AL590787.1, AL592295.4, AL596094.1, AL627171.1, AL662844.4, AL691403.2, ALDH1A3, ALDH1A3-AS1, ALDH1B1, ALDH3A1, ALDH9A1, ALDOA, ALG1, ALG11, ALG12, ALG2, ALG3, ALG5,
ALG8, ALKBH4, ALKBH5, ALKBH6, ALKBH7, ALMS1, ALS2, ALYREF, AMACR, AMD1, AMDHD1, AMER1, AMFR, AMIGO2, AMMECR1, AMN1, AMN1-AS1, AMOTL1, AMPD2, ANAPC1, ANAPC10, ANAPC11, ANAPC13, ANAPC16, ANAPC2,
ANAPC4, ANAPC5, ANAPC7, ANGEL2, ANKH, ANKIB1, ANKLE2, ANKMY2, ANKRA2, ANKRD10, ANKRD11, ANKRD12, ANKRD13C, ANKRD13C-DT, ANKRD16, ANKRD17, ANKRD17-DT, ANKRD18B, ANKRD23, ANKRD26, ANKRD27, ANKRD28, ANKRD29, ANKRD31, ANKRD33B,
ANKRD34A, ANKRD36, ANKRD36B, ANKRD36C, ANKRD39, ANKRD40, ANKRD44, ANKRD46, ANKRD50, ANKRD52, ANKRD54, ANKS1B, ANKZF1, ANLN, ANO10, ANXA2, ANXA4, ANXA5, ANXA6, AOPEP, AP000347.2, AP000350.5, AP000769.2, AP000781.1, AP000894.4,
AP001189.3, AP001267.1, AP001437.1, AP002770.1, AP003419.3, AP1G1, AP1G2, AP1M1, AP1M2, AP1S2, AP2A1, AP2M1, AP2S1, AP3B1, AP3D1, AP3M1, AP3S2, AP4B1, AP4M1, AP4S1, APAF1, APBB3, APC, APEX1, APEX2,
APH1A, API5, APMAP, APOBEC3B, APOLD1, APPBP2, APPL1, APRT, APTR, ARAP1, ARAP3, ARB2A, ARF1, ARF3, ARF4, ARF5, ARFGEF1-DT, ARFGEF2, ARFIP2, ARGLU1, ARHGAP1, ARHGAP10, ARHGAP17, ARHGAP19, ARHGAP19-SLIT1,
ARHGAP21, ARHGAP26, ARHGAP42-AS1, ARHGAP45, ARHGAP5, ARHGDIA, ARHGEF1, ARHGEF17, ARHGEF19, ARHGEF2, ARHGEF3, ARHGEF37, ARHGEF39, ARHGEF9, ARID1B, ARID2, ARID3A, ARID4A, ARID4B, ARID5A, ARIH2, ARK2C, ARK2N, ARL1, ARL14EP,
ARL15, ARL2, ARL2-SNX15, ARL4A, ARL6IP1, ARL6IP6, ARL8A, ARMC2, ARMC5, ARMC7, ARMC8, ARMH3, ARNT, ARPC1A, ARPC4, ARPC4-TTLL3, ARPC5, ARPC5L, ARPIN, ARPIN-AP3S2, ARRDC2, ARRDC3, ARRDC3-AS1, ARSA, ARSG,
ART5, ARV1, ARVCF, ASAH2B, ASAP1, ASB8, ASCC1, ASF1B, ASH2L, ASIC1, ASL, ASNS, ASPSCR1, ASTE1, ASTILCS, ASTN2, ASXL2, ATAD2, ATE1, ATF1, ATF2, ATF3, ATF4, ATF5, ATF6B,
ATF7, ATF7-NPFF, ATG13, ATG16L2, ATG3, ATG4C, ATG5, ATG7, ATG9A, ATIC, ATL2, ATL3, ATM, ATMIN, ATN1, ATOSB, ATP10D, ATP11A, ATP13A1, ATP13A2, ATP1A1, ATP1A3, ATP1B1, ATP23, ATP2B1,
ATP2C1, ATP5F1B, ATP5F1E, ATP5MC1, ATP5MF, ATP5MF-PTCD1, ATP5MG, ATP5MJ, ATP5MK, ATP5PD, ATP5PF, ATP5PO, ATP6AP1, ATP6AP1-DT, ATP6V0A1, ATP6V0B, ATP6V0C, ATP6V0D1, ATP6V0D1-DT, ATP6V1C1, ATP6V1G1, ATP6V1H, ATP7A, ATP7B, ATP8A1,
ATP8B3, ATP9A, ATPSCKMT, ATR, ATRAID, ATRX, ATXN10, ATXN2, ATXN2L, ATXN7L1, ATXN7L2, ATXN7L3, AUP1, AURKA, AURKB, AUTS2, AVL9, AVPI1, AXL, AZI2, AZIN1, AZIN2, B3GALT6, B3GALT9, B3GNT5,
B4GALT5, B4GAT1, B4GAT1-DT, BABAM1, BABAM2, BACC1, BACE2, BAG2, BAG3, BAG6, BAHCC1, BAIAP2, BAIAP2-DT, BAK1, BAMBI, BANF1, BANP, BARD1, BATF3, BAZ1A, BAZ1A-AS1, BAZ1B, BAZ2A, BAZ2B, BBIP1,
BBLN, BBS1, BBS12, BBS2, BBS4, BBS7, BBS7-DT, BBS9, BBX, BCAP29, BCAP31, BCAR3, BCAS2, BCAS3, BCAT2, BCDIN3D, BCDIN3D-AS1, BCKDHB, BCL2, BCL2L1, BCL2L12, BCL2L2, BCL2L2-PABPN1, BCL3, BCL6,
BCL7B, BCL9, BCLAF1, BCOR, BCORL1, BCRP2, BCS1L, BDNF, BEAN1, BECN1, BET1L, BEX3, BFAR, BFSP1, BICC1, BICD1, BICRA, BICRA-AS2, BICRAL, BIN1, BIRC2, BIRC3, BIRC6, BIVM, BKGD,
BLCAP, BLMH, BLOC1S2, BLOC1S5, BLOC1S5-TXNDC5, BLOC1S6, BLTP3A, BLTP3B, BLTP3B-DT, BLVRB, BMERB1, BMF, BMP2K-DT, BMP6, BMPR2, BNIP1, BOD1L1, BOLA1, BORA, BORCS5, BORCS7, BORCS8, BPNT1, BPNT2, BPTF,
BRAF, BRAP, BRAT1, BRCA2, BRCC3, BRD10, BRD3, BRD8, BRD9, BRIX1, BRK1, BRMS1, BROX, BRWD1, BSDC1, BSG, BTAF1, BTBD10, BTBD2, BTBD3, BTBD7, BTF3, BTF3L4, BTG1, BTG2,
BTG2-DT, BTG3, BTK, BTNL12P, BUB1, BUB3, BUD13, BUD13-DT, BUD23, BUD31, BX284668.6, BX323046.1, BX539320.1, BYSL, BZW2, C11orf58, C11orf65, C11orf71, C11orf98, C12orf57, C14orf119, C15orf40, C15orf61, C16orf86, C16orf95,
C16orf95-DT, C17orf100, C18orf54, C19orf12, C19orf25, C19orf44, C19orf48P, C19orf53, C1D, C1GALT1, C1GALT1C1, C1orf216, C1orf50, C1orf52, C1orf74, C1QL1, C1QTNF6, C1S, C22orf46P, C2CD3, C2CD5, C2orf15, C2orf42, C2orf92, C3orf52,
C4BPB, C4orf33, C4orf36, C5orf15, C5orf22, C5orf34, C6orf47, C6orf62, C8orf44, C9, C9orf163, C9orf43, C9orf72, C9orf78, C9orf85, CA5BP1, CAB39, CACHD1, CACNA1G, CACNA1G-AS1, CACNA2D4, CACNB2, CACNG8, CACTIN, CACYBP,
CADM4, CALCOCO1, CALCOCO2, CALM3, CALR, CALR3, CAMK2G, CAMKK1, CAMKMT, CAMSAP2, CANX, CAP1, CAPG, CAPN10, CAPN10-DT, CAPN15, CAPN7, CAPRIN2, CAPS2, CAPZA1, CAPZA2, CARD10, CARD19, CARD8, CARF,
CARNMT1, CARS1, CARS2, CASC2, CASC3, CASC9, CASD1, CASP2, CASP8AP2, CASP9, CAST, CAV2, CAV2-DT, CAVIN1, CAVIN3, CBARP, CBFA2T2, CBLB, CBLL1, CBLN3, CBR1, CBR3-AS1, CBX1, CBX3, CBX3P2,
CBX4, CBX7, CBX8, CC2D1A, CC2D2B, CCDC106, CCDC107, CCDC112, CCDC117, CCDC12, CCDC120, CCDC121, CCDC125, CCDC127, CCDC134, CCDC136, CCDC14, CCDC148, CCDC163, CCDC174, CCDC186, CCDC190, CCDC22, CCDC24, CCDC25,
CCDC3, CCDC33, CCDC34, CCDC38, CCDC40, CCDC47, CCDC51, CCDC57, CCDC59, CCDC61, CCDC66, CCDC7, CCDC71, CCDC77, CCDC78, CCDC80, CCDC83, CCDC85C, CCDC86, CCDC88A, CCDC88B, CCDC88C, CCDC9, CCDC90B, CCDC93,
CCHCR1, CCM2, CCN1, CCN2, CCN3, CCNA2, CCNB1, CCND1, CCND3, CCNE2, CCNG1, CCNI, CCNK, CCNL2, CCNO, CCNT2, CCNYL1, CCNYL7, CCR3, CCSAP, CCT5, CCT6A, CCT6B, CCT6P3, CCT7,
CCZ1P1, CD101-AS1, CD109-AS1, CD164, CD276, CD2BP2, CD300LG, CD46, CD55, CD58, CD63, CD63-AS1, CD72, CD82, CD83, CD9, CD99P1, CDADC1, CDAN1, CDC123, CDC14B, CDC16, CDC23, CDC25A, CDC25C,
CDC26, CDC27, CDC37, CDC37L1, CDC37L1-DT, CDC42BPA, CDC42EP4, CDC42SE1, CDC42SE2, CDC50A, CDC6, CDC7, CDC73, CDCA2, CDCA3, CDCA4, CDCA7L, CDH24, CDHR3, CDIPT, CDIPTOSP, CDK1, CDK13, CDK17, CDK19,
CDK2AP1, CDK5RAP1, CDK5RAP2, CDK5RAP3, CDK8, CDKAL1, CDKL1, CDKL3, CDKL5, CDKN1A, CDKN1C, CDKN2A, CDKN2B-AS1, CDKN2C, CDKN2D, CDNF, CDS2, CDT1, CDV3, CDYL2, CEACAM16-AS1, CEBPB, CEBPG, CELF1, CELSR2,
CEMIP2, CENATAC, CENPA, CENPBD1P, CENPH, CENPK, CENPL, CENPM, CENPN, CENPO, CENPV, CEP104, CEP135, CEP152, CEP170, CEP19, CEP192, CEP290, CEP295, CEP350, CEP43, CEP55, CEP57, CEP57L1, CEP63,
CEP70, CEP85, CEP89, CEP95, CEPT1, CERS4, CERT1, CES2, CES3, CETN3, CETN3-AS1, CFAP184-OT1, CFAP298, CFAP298-TCP10L, CFAP36, CFAP418, CFAP52, CFAP57, CFAP68, CFAP97D1, CFL1, CFL1P1, CGAS, CHAC1, CHAF1B,
CHCHD1, CHCHD2, CHCHD5, CHCT1, CHD1, CHD2, CHD7, CHD8, CHD9, CHEK1, CHEK2, CHIC2, CHLSN, CHML, CHMP1A, CHMP1B, CHMP2A, CHMP4A, CHORDC1, CHPT1, CHRNA9, CHROMR, CHTF18, CHTF8, CHUK,
CIAO2A, CIAO2B, CIAO3, CIB1, CIRBP, CISD1, CISD2, CISH, CITED1, CIZ1, CKAP2, CKAP2-DT, CKAP5, CKLF, CKLF-CMTM1, CKS1B, CKS2, CLASP1, CLASP2, CLBA1, CLCC1, CLCF1, CLCN2, CLCNKA, CLDN12,
CLDN14-AS1, CLIC3, CLIP1, CLIP2, CLK1, CLK3, CLK4, CLN5, CLNS1A, CLP1, CLPTM1, CLPTM1L, CLRN1, CLSPN, CLTA, CLUL1, CMBL, CMC2, CMC4, CMTR1, CNBD2, CNDP2, CNIH4, CNKSR3, CNNM3,
CNNM4, CNOT1, CNOT10, CNOT11, CNOT12, CNOT2, CNOT6L, CNOT7, CNOT9, CNP, CNPPD1, CNPY3, CNST, CNTD1, CNTLN, CNTROB, COA3, COA4, COA5, COA6, COA6-AS1, COA7, COASY, COG1, COG4,
COG5, COG6, COG7, COL13A1, COL4A2, COL4A3, COL6A4P1, COLEC11, COLGALT1, COMMD1, COMMD10, COMMD2, COMMD3, COMMD3-BMI1, COMMD4, COMMD5, COMMD6, COMTD1, COP1, COPG1, COPG2, COPS2, COPS3, COPS5, COPS7A,
COPZ1, COQ10B, COQ3, COQ4, COQ5, COQ8A, COQ8B, CORO1C, CORO2A, CORO7, COX11, COX15, COX16, COX18, COX20, COX4I1, COX5B, COX6B1, COX6B2, COX6C, COX7A2, COX7A2L, COXFA4, CPAMD8, CPAP,
CPLANE1, CPM, CPNE2, CPNE3, CPOX, CPS1, CPSF1, CPSF3, CPSF4, CPSF6, CPT1C, CRADD, CRAMP1, CRAT, CRCP, CREB1, CREB3, CREB3L2, CREB3L4, CREBL2, CRELD1, CRELD2, CREM, CRKL, CRLF1,
CRLS1, CROCCP2, CROCCP3, CRTAP, CRTC1, CRTC2, CRTC3, CRY1, CRYBB2P1, CRYL1, CRYZ, CRYZL1, CSAD, CSDE1, CSE1L, CSE1L-DT, CSKMT, CSNK1A1, CSNK1E, CSNK1G1, CSNK1G2, CSNK2A2, CSNK2B, CSPP1, CSRNP1,
CSRP1, CSTF1, CSTF2, CSTPP1, CTBP2, CTBS, CTC1, CTDNEP1, CTDSP1, CTDSP2, CTDSPL2, CTNNA1, CTNNA1-AS1, CTNNB1, CTNNBIP1, CTNNBL1, CTNS, CTPS1, CTPS2, CTR9, CTSA, CTSC, CTSF, CTSV, CTTNBP2NL,
CTU2, CUL3, CUL4A, CUL4B, CUL5, CUL9, CUTA, CUTALP, CUTC, CUX1, CWC27, CWF19L1, CXCR4, CXXC4, CXXC5, CYB561A3, CYB561D2, CYB5B, CYB5D2, CYB5R5, CYBA, CYBRD1, CYCS, CYGB, CYP1A1,
CYP1B1, CYP1B1-AS1, CYP20A1, CYP24A1, CYP26B1, CYP39A1, CYP3A43, CYP51A1, CYP51A1-AS1, CYREN, CYSTM1, CYTH3, CZIB, CZIB-DT, D2HGDH, DAAM1, DAB2, DAG1, DAGLB, DALRD3, DANCR, DANT2, DAP-DT, DAP3, DBF4,
DBF4B, DBNDD2, DBNL, DBP, DBR1, DCAF11, DCAF12, DCAF17, DCAF4, DCAF6, DCAF7, DCAKD, DCBLD1, DCBLD2, DCDC1, DCLRE1A, DCLRE1B, DCLRE1C, DCP1A, DCPH1, DCPS, DCTN4, DCTN6, DCTN6-DT, DCTPP1,
DCUN1D1, DCUN1D3, DDAH1, DDB1, DDHD2, DDI2, DDIAS, DDIT3, DDIT4, DDRGK1, DDX11, DDX11-AS1, DDX17, DDX19A, DDX19A-DT, DDX19B, DDX23, DDX24, DDX27, DDX31, DDX39A, DDX39B, DDX39B-AS1, DDX3X, DDX41,
DDX42, DDX46, DDX5, DDX56, DDX59, DDX60L, DEAF1, DECR2, DEDD, DEGS1, DEK, DELE1, DENND1B, DENND4A, DENND4B, DENND4C, DENND5A, DENND5B-AS1, DENND6A-DT, DENR, DEPDC4, DEPDC5, DEPDC7, DEPP1, DERL2,
DESI2, DGAT1, DGAT2, DGCR6L, DGKA, DGKD, DGKE, DGUOK-AS1, DHDDS, DHFR, DHODH, DHRS12, DHX15, DHX16, DHX29, DHX30, DHX35, DHX38, DHX8, DIAPH3, DICER1, DICER1-AS1, DIMT1, DIO2, DIO2-AS1,
DIP2B, DIPK1A, DIPK2A, DIS3L, DIS3L-AS1, DISP1, DKC1, DKFZP434A062, DKKL1, DLAT, DLEU2, DLG4, DLGAP1-AS6, DLGAP5, DLL4, DLST, DLX1, DMAC2, DMAC2L, DMAP1, DMD, DMGDH, DMRTA1, DMTF1, DMTF1-AS1,
DMTN, DNA2, DNAAF1, DNAAF10, DNAAF19, DNAAF9, DNAH11, DNAH2, DNAH7, DNAI4, DNAI7, DNAJA2, DNAJA2-DT, DNAJA3, DNAJB1, DNAJB11, DNAJB12, DNAJB14, DNAJB4, DNAJB5, DNAJB5-DT, DNAJC1, DNAJC11, DNAJC14, DNAJC2,
DNAJC24, DNAJC25, DNAJC25-GNG10, DNAJC27, DNAJC27-AS1, DNAJC3, DNAJC3-DT, DNAJC30, DNAJC4, DNAJC6, DNAJC8, DNAJC9, DNAJC9-AS1, DNAL1, DNASE2, DNLZ, DNM1L, DNM3, DNMT1, DNMT3A, DOCK7, DOCK7-DT, DOCK9, DOHH, DONSON,
DOP1B, DOT1L, DPAGT1, DPF2, DPH6, DPH6-DT, DPM1, DPP3, DPP9, DPY30, DPYSL2, DR1, DRAM1, DRAM2, DRC10, DRC4, DRC8, DRC9, DRG1, DROSHA, DSC2, DSE, DSN1, DST, DSTN,
DSTYK, DTD1, DTD2, DTL, DTNB, DTWD1, DUBR, DUS4L, DUSP1, DUSP10, DUSP11, DUSP12, DUSP16, DUSP18, DUSP19, DUSP2, DUSP28, DUSP3, DUSP6, DUT, DXO, DYNC1H1, DYNC1LI1, DYNC1LI2, DYNC2I2,
DYNC2LI1, DYNLL1, DYNLT1, DYNLT2B, DYRK1A, DYRK3, DYRK3-AS1, DZIP1L, E2F3, E2F6, E2F7, E4F1, EAF1, EAF2, EBAG9, EBF1, EBLN3P, EBNA1BP2, ECE2, ECH1, ECI2, ECI2-DT, ECPAS, ECT2, EDC3,
EDEM1, EDEM3, EDRF1, EDRF1-DT, EED, EEF1A1, EEF1E1, EEF1G, EEIG1, EFCAB11, EFCAB13, EFCAB7, EFHB, EFHC1, EFNA3, EFNB1, EFR3B, EFTUD2, EGLN2, EGLN3, EHBP1, EHD4, EHMT1, EID1, EIF1,
EIF1AD, EIF1AX, EIF1B, EIF2A, EIF2AK3, EIF2AK3-DT, EIF2AK4, EIF2B1, EIF2B2, EIF2B4, EIF2B5, EIF2D, EIF2S3, EIF3A, EIF3B, EIF3D, EIF3F, EIF3G, EIF3I, EIF3J, EIF3J-DT, EIF3L, EIF4A1, EIF4A2, EIF4A3,
EIF4B, EIF4E, EIF4EBP2, EIF4ENIF1, EIF4G2, EIF4H, EIF5, EIF5A, EIF5B, EIPR1, ELAC1, ELAC2, ELAVL2, ELF1, ELF2, ELF4, ELFN1-AS1, ELFN2, ELK4, ELL, ELL3, ELOA, ELOC, ELOF1, ELOVL1,
ELP2, ELP3, ELP5, ELP6, EMC1-AS1, EMC6, EMC7, EMC9, EME1, EME2, EMG1, EMG1-1, EML2-AS1, EML4, EML6, EMP2, ENAH, ENDOD1, ENDOG, ENDOV, ENG, ENO3, ENOX1, ENSG00000004866, ENSG00000064489,
ENSG00000105793, ENSG00000111671, ENSG00000115239, ENSG00000116957, ENSG00000120709, ENSG00000132204, ENSG00000137843, ENSG00000140650, ENSG00000141858, ENSG00000141979, ENSG00000145979, ENSG00000148362, ENSG00000151327, ENSG00000152926, ENSG00000154874, ENSG00000158169, ENSG00000159216, ENSG00000163156, ENSG00000164053, ENSG00000166848, ENSG00000167774, ENSG00000167807, ENSG00000169084, ENSG00000170089, ENSG00000170919,
ENSG00000176700, ENSG00000176912, ENSG00000176933, ENSG00000177337, ENSG00000178636, ENSG00000181135, ENSG00000182057, ENSG00000184220, ENSG00000185168, ENSG00000186448, ENSG00000186854, ENSG00000188002, ENSG00000188185, ENSG00000196605, ENSG00000196741, ENSG00000196826, ENSG00000197912, ENSG00000198948, ENSG00000203441, ENSG00000203497, ENSG00000203546, ENSG00000203706, ENSG00000203761, ENSG00000205361, ENSG00000205794,
ENSG00000213160, ENSG00000213888, ENSG00000213904, ENSG00000215006, ENSG00000215067, ENSG00000215447, ENSG00000215464, ENSG00000215838, ENSG00000215878, ENSG00000217862, ENSG00000218676, ENSG00000221514, ENSG00000223473, ENSG00000223546, ENSG00000223635, ENSG00000223653, ENSG00000223725, ENSG00000223734, ENSG00000223745, ENSG00000223797, ENSG00000223804, ENSG00000224043, ENSG00000224157, ENSG00000224467, ENSG00000224505,
ENSG00000224616, ENSG00000224647, ENSG00000224786, ENSG00000224988, ENSG00000225446, ENSG00000225506, ENSG00000225511, ENSG00000225675, ENSG00000225727, ENSG00000225806, ENSG00000225979, ENSG00000225981, ENSG00000226419, ENSG00000226803, ENSG00000226819, ENSG00000226853, ENSG00000226864, ENSG00000226944, ENSG00000227036, ENSG00000227038, ENSG00000227110, ENSG00000227492, ENSG00000227540, ENSG00000227543, ENSG00000227671,
ENSG00000227946, ENSG00000228015, ENSG00000228265, ENSG00000228274, ENSG00000228323, ENSG00000228393, ENSG00000228624, ENSG00000228737, ENSG00000228782, ENSG00000228791, ENSG00000228801, ENSG00000228839, ENSG00000228903, ENSG00000229582, ENSG00000229666, ENSG00000229862, ENSG00000230061, ENSG00000230185, ENSG00000230310, ENSG00000230337, ENSG00000230415, ENSG00000230658, ENSG00000230832, ENSG00000231154, ENSG00000231160,
ENSG00000231170, ENSG00000231188, ENSG00000231294, ENSG00000231304, ENSG00000231566, ENSG00000231584, ENSG00000231770, ENSG00000231840, ENSG00000231856, ENSG00000232065, ENSG00000232098, ENSG00000232445, ENSG00000233483, ENSG00000233509, ENSG00000233797, ENSG00000233806, ENSG00000233825, ENSG00000233937, ENSG00000234076, ENSG00000234336, ENSG00000234494, ENSG00000234509, ENSG00000235084, ENSG00000235189, ENSG00000235214,
ENSG00000235790, ENSG00000235816, ENSG00000236021, ENSG00000236200, ENSG00000236519, ENSG00000236643, ENSG00000237004, ENSG00000237054, ENSG00000237276, ENSG00000237301, ENSG00000237438, ENSG00000237753, ENSG00000237786, ENSG00000237854, ENSG00000237945, ENSG00000237978, ENSG00000238123, ENSG00000239265, ENSG00000239500, ENSG00000239911, ENSG00000239985, ENSG00000240006, ENSG00000240050, ENSG00000240063, ENSG00000240524,
ENSG00000240875, ENSG00000241146, ENSG00000242337, ENSG00000242759, ENSG00000243024, ENSG00000243766, ENSG00000243864, ENSG00000244265, ENSG00000244513, ENSG00000244627, ENSG00000244879, ENSG00000245322, ENSG00000245750, ENSG00000245768, ENSG00000245904, ENSG00000245910, ENSG00000245958, ENSG00000246263, ENSG00000246334, ENSG00000246560, ENSG00000247735, ENSG00000247844, ENSG00000248092, ENSG00000248101, ENSG00000248278,
ENSG00000248503, ENSG00000248515, ENSG00000249572, ENSG00000249650, ENSG00000250061, ENSG00000250159, ENSG00000250222, ENSG00000250362, ENSG00000250600, ENSG00000250869, ENSG00000250938, ENSG00000251032, ENSG00000251298, ENSG00000251537, ENSG00000252139, ENSG00000252211, ENSG00000252850, ENSG00000253395, ENSG00000253552, ENSG00000253582, ENSG00000253669, ENSG00000253981, ENSG00000254286, ENSG00000254483, ENSG00000254635,
ENSG00000254732, ENSG00000254860, ENSG00000254929, ENSG00000255054, ENSG00000255104, ENSG00000255121, ENSG00000255234, ENSG00000255254, ENSG00000255292, ENSG00000255339, ENSG00000255432, ENSG00000255508, ENSG00000255517, ENSG00000255663, ENSG00000255835, ENSG00000255966, ENSG00000256030, ENSG00000256206, ENSG00000256377, ENSG00000256514, ENSG00000256566, ENSG00000256646, ENSG00000256742, ENSG00000256825, ENSG00000256861,
ENSG00000256966, ENSG00000257327, ENSG00000257379, ENSG00000257433, ENSG00000257488, ENSG00000257489, ENSG00000257545, ENSG00000257800, ENSG00000257953, ENSG00000258038, ENSG00000258101, ENSG00000258384, ENSG00000258446, ENSG00000258457, ENSG00000258465, ENSG00000258529, ENSG00000258633, ENSG00000258653, ENSG00000258777, ENSG00000258790, ENSG00000258881, ENSG00000258999, ENSG00000259066, ENSG00000259080, ENSG00000259132,
ENSG00000259160, ENSG00000259316, ENSG00000259349, ENSG00000259467, ENSG00000259595, ENSG00000259687, ENSG00000259788, ENSG00000259826, ENSG00000259827, ENSG00000260018, ENSG00000260170, ENSG00000260213, ENSG00000260219, ENSG00000260233, ENSG00000260274, ENSG00000260342, ENSG00000260352, ENSG00000260430, ENSG00000260519, ENSG00000260537, ENSG00000260608, ENSG00000260657, ENSG00000260714, ENSG00000260735, ENSG00000260774
